# PMC5081117 F6

Organism: Homo sapiens
Source: Enrichr library PFOCR Pathways 2023
Set type: genes read from a pathway figure of a published paper
Resource: https://pfocr.wikipathways.org/

Genes (39):
PPAT CAT OAT DAO BHMT LARS1 ENOPH1 HMGCL APIP AMD1 ALDH18A1 NIT2 MTR TDO2 GATM CKB BCAT2 AGMAT MTAP EHHADH PDHB ACY1 WARS1 AHCY SAT1
GOT2 CAD LDHA AMD1P2 AANAT KYNU ASL VARS1 HAAO AADAT AUH LAP3 DBT ACMSD

Study: PMC5081117
